Phenotype: Coombs-positive hemolytic anemia
Species: Homo sapiens
Database: Human Phenotype Ontology gene annotations
Description: A type of hemolytic anemia in which the Coombs test is positive.
Identifier: HP:0004844
Synonyms: Coombs-positive hemolytic anaemia; Direct Coombs positive
Parent terms: is a Hemolytic anemia

Genes with this phenotype in their diseases (10):
- CASP10 (caspase 10): Autoimmune lymphoproliferative syndrome (ORPHA:3261, occasional); autoimmune lymphoproliferative syndrome type 2A (OMIM:603909, 20/20)
- DOCK11 (dedicator of cytokinesis 11): autoinflammatory disease, multisystem, with immune dysregulation, X-linked (OMIM:301109, 4/8)
- FAS (Fas cell surface death receptor): Autoimmune lymphoproliferative syndrome (ORPHA:3261, occasional); autoimmune lymphoproliferative syndrome type 1 (OMIM:601859)
- FASLG (Fas ligand): Autoimmune lymphoproliferative syndrome (ORPHA:3261, occasional); autoimmune lymphoproliferative syndrome type 1 (OMIM:601859)
- FOXN1 (forkhead box N1): T-cell immunodeficiency with thymic aplasia (ORPHA:83471, occasional)
- FOXP3 (forkhead box P3): immune dysregulation-polyendocrinopathy-enteropathy-X-linked syndrome (OMIM:304790, 4/28)
- HMOX1 (heme oxygenase 1): heme oxygenase 1 deficiency (OMIM:614034, 1/1)
- LAT (linker for activation of T cells): severe combined immunodeficiency due to LAT deficiency (OMIM:617514, 2/3)
- SOCS1 (suppressor of cytokine signaling 1): autoinflammatory syndrome with immunodeficiency (OMIM:619375, 3/9)
- TNFRSF4 (TNF receptor superfamily member 4): combined immunodeficiency due to OX40 deficiency (OMIM:615593)
